negative regulation of translational initiation in response to stress
Gallus gallus, Gene Ontology annotations

Any process that stops, prevents or reduces the rate of translation initiation as a result of a stimulus indicating the organism is under stress.

Identifier: GO:0032057
Synonyms: down regulation of translation initiation in response to stress; down-regulation of translation initiation in response to stress; downregulation of translation initiation in response to stress
Parent terms: is a negative regulation of translational initiation; part of response to stress
Aspect: biological process
Evidence codes: IBA biological aspect of ancestor; IEA electronic annotation; ISS sequence or structural similarity

Genes annotated directly (2):
- EIF2AK4 (eukaryotic translation initiation factor 2 alpha kinase 4): involved in, IBA
- EIF2S1 (eukaryotic translation initiation factor 2 subunit alpha): involved in, IEA; ISS
